Organism: Homo sapiens
Source: Probes & Drugs

Targets (7):
- FFP: biochemical pActivity 4.3
- HSP90AA1 (heat shock protein 90 alpha family class A member 1): biochemical pActivity 4.91
- MITF (melanocyte inducing transcription factor): cellular pActivity 5.04
- PF3D7_1443900: biochemical pActivity 5.21
- LMNA (lamin A/C): biochemical pActivity 5.05
- RORC (RAR related orphan receptor C): biochemical pActivity 5.42
- KDM4E (lysine demethylase 4E): biochemical pActivity 4.75

Compound: WAY-337588
